GO term: D-ribulokinase activity
Species: Xenopus tropicalis
Database: Gene Ontology annotations
Description: Catalysis of the reaction: ATP + D-ribulose = ADP + D-ribulose 5-phosphate.
Identifier: GO:0019150
Parent terms: is a phosphotransferase activity, alcohol group as acceptor; is a carbohydrate kinase activity
Aspect: molecular function
Evidence codes: IBA biological aspect of ancestor

Genes annotated directly (1):
- fggy (FGGY carbohydrate kinase domain containing): enables, IBA
